embryonic neurocranium morphogenesis
Bos taurus, Gene Ontology annotations

The process in which the anatomical structures of the neurocranium are generated and organized during the embryonic phase. The neurocranium is the portion of the vertebrate skull surrounding the brain.

Identifier: GO:0048702
Synonyms: embryonic braincase morphogenesis; embryonic chondrocranium morphogenesis
Parent terms: is a embryonic morphogenesis; part of embryonic cranial skeleton morphogenesis
Aspect: biological process
Evidence codes: IEA electronic annotation

Genes annotated directly (2):
- MTHFD1L (methylenetetrahydrofolate dehydrogenase (NADP+ dependent) 1 like): involved in, IEA
- HOXA1 (homeobox A1): involved in, IEA
